Organism: Homo sapiens
Source: MSigDB 2026.2.Hs, Human Phenotype Ontology

Members (151):
SIAH1 COL10A1 HPGD SNIP1 B3GAT3 NXN SUMF1 KIF22 FGFR1 TWIST1 BGN ZNF668 IFT56 PIGQ KCTD1 MEG3 NSD1 SCN1B PCDHGC4 PNKP PIK3CD OTUD6B GNAO1 BMPR1A EXTL3
LGI1 CDC42BPB HNRNPR G6PC3 H3-3B PSMD12 CREBBP SATB2 RPS6KA3 IFIH1 BORCS8 ALX4 GPC3 LMBR1 HOXD13 BMP2 NPR2 RLIM WLS GLI3 ARX ROR2 WNT5A SLC6A11 NOG
PACS1 FLNA FGFR3 DVL1 GATAD2B GJA5 GRM7 PAN2 GPC4 TRPM3 SMOC1 BPTF CACNA1E DVL3 RNU4ATAC SRCAP KCNA1 KNSTRN SCN2A ADNP RAB23 CDKL5 PRKD1 PIGP PYCR2
SLC32A1 TRIM8 RBM8A RMP64 SMO NEUROD2 FGFR2 EED EP300 NHS H3-3A B3GALT6 SIK1 CASK KCNH1 ARHGEF2 SLC25A22 FGF9 XYLT1 PIGB HYAL2 SMARCA2 SETD5 BICRA SLC13A1
FBXO11 RTL1 PPP2R3C SLC6A1 INPPL1 AMMECR1 COL2A1 FBN1 WDR19 TBCK SALL1 DMXL2 RNU5B-1 GDF6 HS2ST1 MEIS2 MSX2 RHOBTB2 EXOSC2 DLK1 DACT1 PTEN CHST3 MAN2C1 GJA8
GNAS POGZ ADAMTS10 GDF5 OFD1 CBFB SUZ12 FLNB PUF60 ACAN DHX30 RERE DNM1L IFT122 TBX5 MED12 MAP3K7 GATA4 USP9X GRIN1 EZH2 CTNNB1 MIR140 PRKG2 ZNF141
MEGF8

Gene set: HP_BROAD_FINGER
Broad finger. Increased width of a non-thumb digit of the hand. [PMID:19125433]
Exact source: HP:0001500
